mitochondrial proton-transporting ATP synthase complex assembly
Saccharomyces cerevisiae S288C, Gene Ontology annotations

The aggregation, arrangement and bonding together of a proton-transporting ATP synthase in the mitochondrial inner membrane.

Identifier: GO:0033615
Parent terms: is a mitochondrial respiratory chain complex assembly; is a proton-transporting ATP synthase complex assembly
Aspect: biological process
Evidence codes: IBA biological aspect of ancestor; IDA direct assay; IEA electronic annotation; IGI genetic interaction; IMP mutant phenotype; IPI physical interaction

Genes annotated directly (12):
- ATP10 (Atp10p): involved in, IMP PMID:14998992; IPI with ATP6 PMID:14998992; IBA
- ATP11 (Atp11p): involved in, IPI with ATP2 PMID:10681564; IMP PMID:2142305; IMP PMID:36596815; IBA
- ATP12 (ATP synthase complex assembly protein ATP12): involved in, IPI with ATP1 PMID:10747017; IMP PMID:2142305; IMP PMID:36596815; IBA
- ATP14 (F1F0 ATP synthase subunit h): involved in, IMP PMID:18252710
- ATP18 (F1F0 ATP synthase subunit i): involved in, IMP PMID:20219971
- ATP23 (putative metalloprotease): involved in, IMP PMID:17135288; IBA
- ATP25 (Atp25p): involved in, IMP PMID:18216280
- FMC1 (Fmc1p): involved in, IGI with ATP12 PMID:11096112; IMP PMID:11096112; IEA; IBA
- INA17 (Ina17p): involved in, IDA PMID:24942160; IGI with INA22 PMID:24942160; IMP PMID:24942160
- INA22 (Ina22p): involved in, IDA PMID:24942160; IGI with INA17 PMID:24942160; IMP PMID:24942160
- OXA1 (membrane insertase OXA1): involved in, IMP PMID:17344477
- SSC1 (Hsp70 family ATPase SSC1): involved in, IMP PMID:36596815

Complexes and other annotated entities (1):
- INAC inner membrane assembly complex: involved in, IDA PMID:24942160
